FEZF2 (FEZ family zinc finger 2)
Homo sapiens, ChEA3 tissue library, fibroblast

Content: genes co-expressed with the factor in samples of this tissue

Co-expressed genes (300):
RP3-393E18.3, GARIN4, RP11-408E5.4, FAM106DP, XIRP1, SLAMF8, TOMM20P2, AP002530.2, AC079325.6, GBP5, RP11-476I15.5, MRPS16P3, OR51G1, TSPAN7, HLA-DRB4, CYP4F10P, RP11-1006G14.5, CALML3, PIEZO1P2, ZFHX3, KRT16P6, CYCSP53, PGBD4P6, TGFB3, ENPEP,
STUM, Z95114.7, HEY2, TEX101, DTX1, CXCL9, RP11-429P7.1, FOSB, RP1-34B20.19, REPS2, AC131097.4, RP11-98E6.1, MMP7, IRF8, ITGB6, OR2T34, CTB-179I1.3, GUCY1A1, ATF3, UBD, OR2I1, COL10A1, HNRNPH1P1, RP11-648M2.1, AC010184.1,
LCP2, SERPING1, ANO1, IFNK, TNFSF10, CH507-152C13.3, OR5D2P, GJB6, RP11-21C4.5, LAMB3, LAMA3, PTGDR, KRT8P28, LGALS9, CXCL11, MTND2P20, RP11-864N7.1, RASD1, RP11-666A1.7, TYMP, SPON1, ZIC5, MMP9, AKAP13, NDUFB5P2,
NTAN1P3, CSRNP1, CHST15, CXXC4, POU2AF2, CX3CL1, GRP, CCR1, TTLL5, HOXC12, PTPRE, PKNOX2, RP11-777B9.5, RP11-289I10.3, RP11-360A9.3, C11orf96, FAM90A3, AC113618.2, TRAV13-1, GSC, TMEM95, DISP2, MTCYBP18, CASP14, RP11-556O9.3,
AFAP1L2, SMLR1, COX5AP2, GUCY1B1, C2, XXBAC-BPG181B23.6, LEF1, GSG1L, EGR3, TRPC6P1, FMO1, EGLN3, EPSTI1, HTRA3, GGT5, JUN, SLC20A1P1, OR51C4P, SOCS3, RP6-29D12.3, UBE2QL1, RP11-686D22.10, OR4F5, RNF144A, OR13D3P,
KIR3DL2, FAT2, HAS1, BMP8B, ADAMTS4, ZFP36, CDR1, OR4C2P, TMSB4XP6, AEBP1, OR2L3, IGKV1-8, KIAA1217, PAGE4, SIK1, OLFML2B, GBP2, PNRC1, BARX1, PER1, PDPN, DUSP1, GOLM1, HLA-F, CYSLTR2,
LGALS9DP, RP11-506K19.2, GBP1, SF3A3P2, CDH16, VCAM1, SETP20, TPBGL, FMOD, AC006445.1, NPBWR2, SFN, LST1, MMP13, OR10J1, TANC2, CLCA2, LAMP5, TNFSF11, CBX3P8, LAMC2, OR4A9P, LDHAL6B, JUNB, GEM,
RP11-17G11.1, GS1-115G20.2, POU3F3, IDO1, RP11-129G17.2, NOD2, TUBB3P2, TNFAIP3, RP11-169E6.3, OR5AL1, MTCO1P9, RP11-57B24.2, EGFL6, TRBV21OR9-2, KRT17P6, RP11-339A11.3, MMP11, PPFIBP1, RNF19B, DNM1P17, RP11-136F16.2, RP11-81B23.1, CEBPB, PFKFB3, SFRP2,
IGHV3-35, RP11-432M8.3, RP11-107E21.1, KRT16P4, TDO2, AC010970.2, RP11-155N3.4, BHLHE40, LL22NC03-84E4.13, GBP4, RP11-823P9.3, C4A, DLX5, BMP8A, SLED1, COBLL1, TNS4, RP11-536C10.21, BST2, RNASE7, RP11-576N17.3, PLXDC1, TRPS1, NR4A3, LARP1P1,
OR2T4, RAX, RP11-109M19.4, TP63, TAS2R7, RP11-368P15.2, NDRG1, COL23A1, KRT14, IGKV1D-8, MTND5P15, MAML2, OR2H1, HEYL, CDY2A, TREM1, RASAL2, IGLV3-27, FOS, CYP7B1, C1QTNF6, AC011431.1, GNA15, TAS2R8, BHLHE41,
HLA-V, ST13P11, OR5I1, CCN4, AC012314.19, AC233755.1, SYNDIG1, KDM6B, FOXO1, CDC50B, EDDM3CP, PI15, RNF133, DEFB136, TPPP3, RARRES2, MTND4P12, HCG4P5, IRF1, RP11-98J23.1, RP11-346C16.2, BMPR1AP1, MED13L, RP11-47G11.2, ANGPT2,
FOXB2, AC005255.5, LAP3, NFKBIA, RP11-57K17.1, AC074375.1, LRRC4, LDLRAD4, ADAMTS2, CDC42P4, SPARCL1, PALM2AKAP2, RUNX2, FGD5, KIF26B, CEBPD, CTD-2356P16.6, NFAT5, CTD-2218K11.3, NFATC2, YBX1P7, IGLV2-18, DLL1, PGAM1P3, NUTM2E
